Gene list: PMC9538974-JCB 202111137 TableS3.xlsx-AD16 EX527 Up Genes GO BP-Unnamed 52
Species: Homo sapiens
Database: Enrichr library Rummagene signatures
Study: PMC9538974
Set type: gene sets mined from supplementary tables of open-access papers
Resource: https://rummagene.com/

Labelled up (18):
ABL2 APLN CARMIL1 EGR1 EPHA2 GPNMB IRS1 MAP4K4 ME1 MEGF8 MYLK MYO1C NEDD4 NFASC PPARGC1A RAP2B TRIB3 UGCG
